Compound: TC-2559
Species: Homo sapiens
Database: Probes & Drugs

Targets (5):
- CHRNA3 (cholinergic receptor nicotinic alpha 3 subunit): biochemical pActivity 4.76; cellular pActivity 4.93
- CHRNA4 (cholinergic receptor nicotinic alpha 4 subunit): agonist
- CHRNA7 (cholinergic receptor nicotinic alpha 7 subunit): cellular pActivity 4.15
- CHRNB2 (cholinergic receptor nicotinic beta 2 subunit): biochemical pActivity 8.93; cellular pActivity 7.34
- CHRNB4 (cholinergic receptor nicotinic beta 4 subunit): biochemical pActivity 4.76; cellular pActivity 4.93
